Spinal muscular atrophy
Homo sapiens, Human Phenotype Ontology gene annotations

Muscular weakness and atrophy related to loss of the motor neurons of the spinal cord and brainstem.

Identifier: HP:0007269
Synonyms: Spinal muscle degeneration; Spinal muscle wasting
Parent terms: is a Skeletal muscle atrophy

Genes with this phenotype in their diseases (23):
- AHDC1 (AT-hook DNA binding motif containing 1): AHDC1-related intellectual disability - obstructive sleep apnea - mild dysmorphism syndrome (OMIM:615829, 2/2)
- ASAH1 (N-acylsphingosine amidohydrolase 1): spinal muscular atrophy-progressive myoclonic epilepsy syndrome (OMIM:159950)
- ASCC1 (activating signal cointegrator 1 complex subunit 1): spinal muscular atrophy with congenital bone fractures 2 (OMIM:616867)
- ATP7A (ATPase copper transporting alpha): X-linked distal spinal muscular atrophy type 3 (OMIM:300489)
- BICD2 (BICD cargo adaptor 2): autosomal dominant childhood-onset proximal spinal muscular atrophy with contractures (OMIM:615290)
- CHCHD10 (coiled-coil-helix-coiled-coil-helix domain containing 10): lower motor neuron syndrome with late-adult onset (OMIM:615048)
- DNAJB2 (DnaJ heat shock protein family (Hsp40) member B2): neuronopathy, distal hereditary motor, autosomal recessive 5 (OMIM:614881)
- DYNC1H1 (dynein cytoplasmic 1 heavy chain 1): autosomal dominant childhood-onset proximal spinal muscular atrophy without contractures (OMIM:158600)
- EXOSC8 (exosome component 8): pontocerebellar hypoplasia, type 1C (OMIM:616081)
- FBXO38 (F-box protein 38): neuronopathy, distal hereditary motor, type 2D (OMIM:615575)
- IGHMBP2 (immunoglobulin mu DNA binding protein 2): autosomal recessive distal spinal muscular atrophy 1 (OMIM:604320)
- KCNK9 (potassium two pore domain channel subfamily K member 9): Birk-Barel syndrome (ORPHA:166108, occasional)
- MORC2 (MORC family CW-type zinc finger 2): Autosomal dominant Charcot-Marie-Tooth disease type 2Z (ORPHA:466768, occasional)
- PLEKHG5 (pleckstrin homology and RhoGEF domain containing G5): neuronopathy, distal hereditary motor, autosomal recessive 4 (OMIM:611067)
- SIGMAR1 (sigma receptor chaperone 1): autosomal recessive distal spinal muscular atrophy 2 (OMIM:605726)
- SMN1 (survival of motor neuron 1, telomeric): spinal muscular atrophy, type IV (OMIM:271150); spinal muscular atrophy, type 1 (OMIM:253300); spinal muscular atrophy, type III (OMIM:253400); 1 more
- SMN2 (survival of motor neuron 2, centromeric): spinal muscular atrophy, type III (OMIM:253400)
- TBCE (tubulin folding cofactor E): Early-onset progressive encephalopathy-spastic ataxia-distal spinal muscular atrophy syndrome (ORPHA:496756, very frequent); encephalopathy, progressive, with amyotrophy and optic atrophy (OMIM:617207)
- TRIP4 (thyroid hormone receptor interactor 4): spinal muscular atrophy with congenital bone fractures 1 (OMIM:616866)
- TRPV4 (transient receptor potential cation channel subfamily V member 4): autosomal dominant distal hereditary motor neuronopathy 8 (OMIM:600175)
- UBA1 (ubiquitin like modifier activating enzyme 1): Infantile-onset X-linked spinal muscular atrophy (ORPHA:1145, frequent); infantile-onset X-linked spinal muscular atrophy (OMIM:301830)
- VAPB (VAMP associated protein B and C): autosomal dominant adult-onset proximal spinal muscular atrophy (OMIM:182980)
- VRK1 (VRK serine/threonine kinase 1): pontocerebellar hypoplasia type 1A (OMIM:607596)
